# histamine N-methyltransferase activity

Organism: Xenopus tropicalis
Source: Gene Ontology annotations
Aspect: molecular function
Evidence codes: IEA electronic annotation; ISS sequence or structural similarity

Catalysis of the reaction: S-adenosyl-L-methionine(1+) + histamine = N(tau)-methylhistamine + S-adenosyl-L-homocysteine + H+.

Genes annotated directly (1):
- hnmt (histamine N-methyltransferase): enables, IEA; ISS

Identifier: GO:0046539
Parent terms: is a N-methyltransferase activity; is a S-adenosylmethionine-dependent methyltransferase activity
